Gene list: PMC4548914-12866 2015 508 MOESM2 ESM.xlsx-GLU Vs HMO GLU up-ID
Species: Homo sapiens
Database: Enrichr library Rummagene signatures
Study: PMC4548914
Set type: gene sets mined from supplementary tables of open-access papers
Resource: https://rummagene.com/

Labelled up (57):
ACBD7, ANKRD37, BCL3, BHLHE40, BIRC3, BNIP5, CCL20, CEBPD, COL9A2, CSF1, CSF3, CX3CL1, CXCL1, CXCL10, CXCL2, CXCL3, CXCL5, CXCL6, CYGB, DUOXA2, EGLN3, ELF3, EREG, FOS, HES1,
HOXB9, ICAM1, ID1, IER3, IRAK2, JUN, JUNB, LOXL4, MAP6D1, NFKBIA, NFKBIZ, ODAPH, PDIA2, PF4, PF4V1, PPP1R3C, PRR15, RBM24, RCAN1, RND1, RRAD, SERPINA3, SERPINE1, SLC2A6, TMEM42,
TNFAIP3, TNFRSF13C, TNFRSF18, TRIM31, ZC3H12A, ZFP36, ZMYND12
